# alveolar macrophage (part 1 of 3)

Organism: Sus scrofa
Source: TISSUES (Jensen lab), experiments channel; confidence from 1 to 5
Aspect: BrendaTissueOBO

Macrophage found in lung and that can be obtained by lung lavage, responsible for clearance of inhaled particles and lung surfactant. Metabolism slightly different from peritoneal macrophages (more oxidative metabolism), often have multivesicular bodies that may represent residual undigested lung surfactant.

Genes annotated directly: confidence 0, Array (3060):
TJP2, SGO1, EXO1, OASL, PARPBP, JAM2, SPSB2, A0A287B4H3_PIG, KDR, PCGF3, UBE2B, ENTREP2, PCYT1B, DUSP28, SYNGR1, HABP4, GAN, KCNQ4, FAM178B, CLIC5, CARNMT1, SLCO5A1, ZNF18, RAB26, MBD1,
RHBDF1, FOXL1, PHLDA2, EIF3M, EPDR1, FAM78A, RHPN2, NR5A1, IRGQ, GLI2, NSUN3, WDR77, PAOX, NUP93, PCSK9, KCNK15, C4H1orf52, SEZ6L2, USH1G, DNMBP, KIFAP3, EXOSC2, ERCC8, SACK1F, TMEM204,
TRNT1, MMP24, ZAP70, ARHGEF10L, NXT1, MED24, PKN3, TMEM42, HSDL1, NPAT, PROK1, PCGF1, SNX33, IGFALS, DCUN1D4, OTUD6B, FGD2, SCARF2, TIMM29, WDR6, EIF2AK1, CYB561, SIT1, NEU3, DIO3,
TGM2, HMGN3, GNPDA2, ZNF235, SERINC2, SLAMF8, OXSM, TAF3, AEN, RASSF5, DNAJC17, TRIM45, ASAP3, MTFR2, CDK5R1, ING1, NEURL3, DISP3, CCNE1, HMX1, C12orf65, HS6ST3, MELK, FOXI2, SUOX,
CHD1L, UNC13B, ZC3HC1, FBXO7, ZNF572, ATP1B2, PUS7L, LY9, AMN, ABT1, STRIP2, STX12, ADAMTS8, ADD2, NKX2-5, SLC25A32, KCTD13, E2F7, LRP2, MIIP, PRRC1, ssc-miR-296-5p, MIPEP, ADRA2A, RASD1,
PPRC1, THAP9, MBOAT2, RAB3B, MTRF1, EPHA4, RGS18, CITED4, LAMB2, OLFML2A, ADRA1B, MCHR1, LOC110257935, TRIM72, SCN4A, RITA1, NQO2, FBXO3, KLHL33, MLST8, SEMA3B, IL15RA, ZNHIT6, PRUNE2, ZNF335,
SPOUT1, ROBO4, LIPM, SLC9D1, STAP1, BLOC1S6, SIGLEC15, PTPN21, NCKIPSD, IVL, MIR100, PARD6B, TACO1, C5orf34, RSAD1, INTS10, UBE2O, KLHL8, I3LK97_PIG, ZNF622, AP4B1, WRAP73, RANGRF, KCTD10, C5orf22,
CUL7, DIS3L, PGM3, ADAM8, SHOX2, PYROXD1, SMCP, PLEKHA6, CDC25A, LOC100157391, PIN1, CCDC15, KIF14, UBE2V1, ARHGAP6, HDAC8, ADRB1, ACSM5, SLC35F5, ARRDC3, GSE1, ELP5, MARVELD3, ZNF449, ENOX2,
ADGRD1, CBX4, CENPE, FBXO31, DUS1L, COL8A1, CABCOCO1, LMX1B, DOLK, MIR149, CLC, NAPB, GZMM, SLC52A2, BICC1, AP5M1, ECHDC3, METRN, ARK2C, TRAPPC12, METTL22, HJURP, NPSR1, ATXN2L, SYNE3,
DCPS, SSBP3, METTL25B, TGS1, ZNF143, EPHB2, RGP1, SLC18B1, POLM, ESPL1, MSH5, LOC100520329, ZNF366, LOC100510975, VMA22, IL1B, TBC1D7, MOB4, BLTP3B, AGFG2, SNAPC3, CALHM6, B9D2, IGF1R, NME2,
LRRC43, SYBU, FBLN5, FCRLA, NDUFA6, BACC1, DYRK2, PLAGL1, MROH6, IZUMO1R, C4orf46, SORBS1, ABHD11, RNF182, GADD45B, HOMER2, CKM, GRPEL1, OTOS, TDRD1, PRND, BOK, FCMR, MRPL12, CENPW,
EVI5L, PMM1, ENTREP3, DAB1, PRKD1, SLC9A7, SEMA3G, PPP2R5D, CLEC14A, METTL13, RABAC1, PRADC1, POFUT1, DIAPH3, AVP, AIMP2, MFSD8, ENTREP1, PGAM2, TBC1D14, UNC45A, DHCR7, PLCL2, ZNF512, CCNQ,
GEMIN2, FAM117A, FBXO39, KIF15, GLI1, CNPY2, COIL, ADCK2, ssc-miR-2366, GPR132, ACSS3, LACTB2, DHX40, NLRC3, ADGRF5, GLTPD2, THAP3, UTS2, KCNC4, CIB2, SGCD, UBASH3A, PPM1L, PRICKLE3, TIMM8A,
PLCH2, P2RY10, B4GALT2, TOX, ATP4B, TAFA3, A0A5G2QGQ9_PIG, ANKS3, NOS2, SP9, ALDH16A1, SGSM2, CFAP157, FOXA2, ONECUT2, ZNF629, ERMAP, SLC4A4, UNC5A, DARS2, DGAT1, CFAP65, SPMI, ACER2, FAM185A,
RIPPLY1, XRCC2, GNRHR2, RSRC1, B3GNT6, TFCP2L1, GAS6, OBP2B, DCBLD1, MTERF1, LHFPL7, CALD1, NTHL1, TLL1, SKOR2, PRRT2, HTR3A, GRIK3, ZMAT3, ARHGEF40, DHX29, NUDT5, KCNG4, KCNQ5, FGGY,
SH2D1A, ZNF423, FAM222B, SP6, AKAP7, C4H8orf33, PHKG2, TBKBP1, KHK, GXYLT2, RIPOR2, FOXM1, AP1AR, TRIM41, PPP1R21, CDADC1, ZFTRAF1, NUBP2, ABCC3, PRKAR2B, WHAMM, DPY19L4, SLCO1A2, SPRED3, C11orf80,
FAM170B, PIGQ, ZNF2, RBM23, TPM2, CDC6, SGO2, ISM2, POLR3E, PLCG1, NAA16, TRIM7, GUF1, ANKRD34C, KRT8, KCNJ8, A0A286ZW56_PIG, GPR37L1, RPL38, ZNF146, KATNB1, BUD23, NR4A1, LUC7L, CEACAM16,
KIF20B, RNF145, TTC38, SAA2, TAF12, NSUN6, GET1, ZNF410, WDCP, ESPNL, CNDP1, PHYHIP, IGFBP7, AGT, RPS11, EXOC6, SLC9B2, HEPACAM2, RUMY1, MYO10, MSI1, CACNG5, INPP5A, EMX2, AARS2,
ZNF182, PDP2, KHSRP, EXD3, RHBDD3, SEZ6L, NKX1-2, MOK, MRS2, XKRX, GRB10, GNB3, F1SMH2_PIG, TAF1A, SETD1A, TMEM213, PRIMPOL, LOC100516084, PLPP3, SYTL1, LIN52, CDCA2, ZDHHC8, NRXN2, CHDH,
IGFBP6, SIRT7, CORO2B, COL9A2, APOOL, TLDC2, ENAH, RNF121, BRD7, KBTBD8, FASTKD3, CD99L2, REEP4, HTRA3, ANTXR1, HOXB4, BTG3, FASTKD2, LIG4, SLC36A4, CC2D2A, ZNF787, TTC9B, CD8B, BCL6B,
SNX21, TMEM129, CSPG4, CMTM5, LOC100514860, DNAAF8, TTC39C, TMEM37, SOBP, DNAJC18, ATG12, GTPBP8, AP2S1, KREMEN1, RCAN3, POLR2H, ABL2, HSPB8, CAMK4, ITGB7, PKLR, LDB3, SPSB4, ZNF839, CYB561D1,
CPNE5, PEX12, CCDC149, NKX2-1, RAB36, NDUFS5, CPLANE1, LDLRAD3, RFXANK, A0A5G2QED1_PIG, KRIT1, RNF152, IRAG1, CACNA1I, FBXO40, CASR, ANTKMT, DES, WNT9B, LYSET, SNTA1, BNC2, TRIM62, MPZL3, JMY,
DRD2, ZNF175, ISX, A0A480RQR3_PIG, MRPS5, RNF222, PIF1, PITX3, UROD, AMBN, FGFR1, HELQ, SERPINF1, CCR10, WNT4, CLDN11, CD300LB, MIR214, CNTNAP1, RTN4IP1, SRRD, PASK, RAB7B, GDPD5, SYN1,
CNOT10, WDR24, LOC100158011, ABI2, REV1, DIO2, PAFAH1B3, TCTN2, ZBTB16, THSD7A, TMC3, IMPDH1, SLC2A10, MCM9, CMSS1, SPHK1, ADI1, SEMA4G, KLRK1, BORCS5, CCDC33, ERI2, PLEKHG6, LOC100152878, TES,
SLC52A3, FAM13C, CYB561D2, SCAI, MYO18B, GPATCH3, TRMT61B, USP28, PRR15, SGTB, A0A287B6B5_PIG, GJD4, LOC100512174, MAMDC4, IFT88, NLRP7, BAIAP2L1, DCTN3, TUSC1, OSBP2, FKBP3, GTF3A, SOWAHB, UNC80, ADAMTS5,
HERC5, MECOM, SESTD1, MSRB1, TSR2, NKX2-8, F1RHG2_PIG, PAQR3, CHD1, ACVR2A, SLC24A4, ZNF541, SNX7, CCDC28A, PTTG1, DPF1, AFG2B, GON4L, CNN2, UPB1, DUSP13B, FLAD1, ZER1, RPL10L, SIDT1,
ASL, MYCL, NPTXR, ZFP69B, RPS27L, SMG9, PIGL, MT1A, CHMP1A, LIPT2, TMEM239, TMEM208, SH3TC1, SPRTN, GUCY1A1, NICOL1, SORBS2, LIMD2, LYSMD4, CLDN17, CFAP184, TPST2, ZNF684, CKS2, CCNJ,
SOD3, CSTF2, ZRANB3, INO80B, ZDHHC2, LDLRAD1, TUBB2B, ANKLE1, MRPS14, SSRP1, MTG1, PHF7, CTPS1, ANKRD42, MSX1, NUDT13, PUSL1, DPP3, ANK2, DUOXA1, SMAD9, C2orf49, CRTAP, DNAAF2, BCORL1,
TCAP, CTNNA2, DCPH1, PIANP, SLC44A4, EIPR1, GPRC5C, GPR68, ABCD1, FFAR1, LOC100517285, SEMA5A, GDF9, DMC1, CNGA2, RAC2, ALOX15B, ZBTB37, LOC100516631, EBPL, MAD1L1, MAMLD1, FHL2, ZCCHC24, C9orf40,
TAF1C, BICRA, UBR7, TNNT2, CEP170B, GRAMD4, IL34, GFOD1, STEAP1, TBCCD1, CNTNAP5, LOC106510284, NUP35, FRMD8, ADAMTS15, RBM12B, MZT1, GPR85, HSPBP1, CNTN4, SIK1, SCMH1, VAMP1, SCAF1, NIM1K,
PJA1, THNSL2, TAMALIN, SPSB3, MRPS18B, BAG4, ZBTB12, MIR95, PRPSAP1, TUBGCP4, RND3, WNT5B, F1RI37_PIG, REXO5, DSG1, SCML1, BPIFB2, MTMR4, LOXL4, SAG, GRTP1, NENF, TTC39A, CDC42EP4, FRMD6,
FASTKD1, TAF1B, BUD31, IQSEC2, METRNL, MTFMT, EDN1, NDUFB11, MRPS11, CRTC3, MAPDA, PIR, SH2D4B, TIMM10B, MRPL28, C1D, HMGA2, FAM171A2, NKIRAS2, PRPF31, TMEM86B, POLD1, FHIP2B, GABPB1, IMMP2L,
CRYAB, NHSL3, C1orf210, CTNNBIP1, NEDD4L, FAM234B, CNN3, SUSD1, SLC39A6, RIMS4, ARMC9, TNNI1, RPRD1A, RAD51B, SEC61A2, A0A287B5P1_PIG, ZNF268, VIPR1, LOC110259162, APOBR, WDR38, CACHD1, GNAZ, HOXB1, TMEM8B,
FAM78B, NRAP, BACE1, GTF2H2C, NADSYN1, TMEM270, TEN1, XKR4, TMEM234, ICAM3, ZFAND2A, FBXL18, KIF17, PRM2, MET, ZNF35, PANK1, RHCE, TAF5, CAMK2N1, SLC25A47, EGLN2, ZPR1, LMBR1L, CCDC177,
WDR46, NR5A2, MARCKS, FOXA3, CHADL, LRRC24, LIPG, ADAM15, HOXD3, TRIP4, PALB2, S100A14, P4HTM, DACT1, BST1, GATB, SIX2, GATA2, ASB4, C11orf1, SERPINA5, P2RX6, TSPAN9, CHRDL1, A0A5G2RFA1_PIG,
BAHD1, GPATCH2, KLF1, CHRNA3, TLCD3B, MMP15, ANKH, NR2F2, STX3, SERPINB9, SPRY1, TTC27, CFAP161, ENO4, CBX8, CFAP20, FEM1C, CAPN5, FAM76B, C12orf10, ASAP2, TTLL4, LSM3, ACTR3B, RPL22,
TMEFF2, AGO4, RALGPS1, LRIT2, F12, YEATS4, SGPP2, UNCX, UTP6, RAB20, LTV1, CCDC66, ZSCAN20, UBE2T, AMPD3, ACOX2, WDR33, POU3F4, EPHB3, TMEM184A, ARL11, AVPR1B, IFT43, PCSK4, ARHGEF12,
PPP1R13L, POLR1E, ZBTB18, C3orf18, IL23R, CCDC125, NDUFAF7, HELB, PAK3, HLX, MATN1, POPDC3, SPARC, FBXO24, AVEN, KCNH2, ITGA1, TICRR, MAP3K6, FEN1, GGT5, EML2, CA11, NKX3-1, RAD54L2,
INTS5, TLNRD1, PRSS56, ZNF274, NDUFB1, CNTROB, IL7R, AAAS, SLC25A25, RMI1, TARBP2, PRRG1, TSEN2, ADCY6, PTGFRN, MMP9, ITGA2, DBP, C19orf54, EPHA5, EXOG, KRT15, RAB37, GSTCD, KLHL35,
DNAJC9, PRIM2, DNAH12, UTF1, OAF, RDH11, MAP3K8, STARD8, PCDH17, SPATA2L, WNT1, SEC16B, MIRLET7I, NAB1, PNKP, DDRGK1, GRAMD2A, CENPQ, DEDD2, PTCRA, FUBP3, SLC47A2, CEP128, SPOCK3, FXYD3,
TFR2, RIPK4, CHST12, MTRR, DGKA, TNPO2, GHDC, MIR218-1, TUBGCP6, WDR45, DBNDD1, PIAS4, PHF23, RPS27A, C1orf21, CCT8L2, RAD51, FRMD1, MIR504, MAGOHB, MTAP, KRT82, GNL1, IGSF9, DTWD1,
NLE1, NPFF, ATRIP, SLC34A2, FZD10, MIR484, LFNG, RADIL, RNF151, AMBRA1, LAMA2-2, HMGXB3, PDPN, SFRP2, TTYH2, PEG3, VRK3, ZSWIM9, PRRG2, QRFPR, CHRAC1, RALGPS2, LPAR4, ALDOC, NEK1,
AKIP1, RBM41, TMEM236, A0A5G2QKY7_PIG, RNF157, TRIM66, NAGPA, TRAF2, ATP8B1, DMRTA2, BCCIP, ESCO2-2, TTK, PDGFRA, SFSWAP, EMC9, LRATD1, NDE1, PRR35, PRSS23, ZNF613, UXT, TTC9, NEFM, CD19,
LCK, PMEPA1, SUMO3, NPAS2, TBC1D12, DPH6, CTDP1, SDC1, CACNA1E, MNX1, RUFY4, MMP16, FOXD4, IFFO2, PLOD3, PRKCG, THEMIS, WDR90, MTARC1, GNLY, STX1B, LSM14B, ZUP1, AASDHPPT, B3GAT1,
SNRPD3, ZNF583, NDUFAF6, CCDC61, RPTOR, NDUFAF2, NCLN, RGS8, RFC1, ALKBH4, KIAA2012, RAD52, PTPN14, METAP1D, PARD6G, NUDT1, LYAR, FTCD, CHPF, TAF11, ALKBH8, FBXL8, QSOX1, EDARADD, CDKN3,
GZMK, TTC22, CDCA4, TTC24, DNAAF5, CLCC1, IQSEC3, MAD2L2, BLTP2, PITX2, WARS2, DAXX, CLEC3B, NUDT17, SYNDIG1L, TFF2, GPC3, FKBP1B, WDR81, MYCN, ZNF354B, XYLT2, CCL17, FDXACB1, FLRT3,
USP11, MDK, SH2B2, DPF2, COMMD2, PNPLA4, NFYA, PAQR4, ARHGAP24, TENM1, REPIN1, SYCP2, EPHX3, PHC1, PTPRS, EML5, MAP3K14, LANCL1, EMILIN1, RILP, FAM234A, APH1B, APOO, C2CD3, CELF6,
CPEB1, POLE, MAFK, DAP3, TTR, NKX2-3, WDR87, A0A5G2R693_PIG, MIR34A, CEP135, FRMPD2, FBXL6, PDE1B, ACAA1, STK32C, SLC2A6, UBN1, MRPL2, PRKAR1B, PERP, ANKRD33B, HMX2, GPR19, CNNM2, SLC35F6,
EFNA5, PTPN22, C4orf33, NANOS1, THUMPD2, NQO1, NOB1, CADM4, TMEM132B, LOC100521743, ZBTB26, KASH5, LOC100627167, RP1L1, SPATA13, TSPAN1, ACAD9, VGLL4, SRCIN1, BIN3, RNF144B, CDH16, LRSAM1, HENMT1, FBXO5,
E2F3, IL22RA1, TIMM22, FGF21, CELF1, DGKZ, DACH1, CEP76, AKNA, QRFP, SLC25A26, ASF1B, GTPBP10, ACKR5, TREX1, LNPK, SOAT1, TMEM255B, XRCC3, TOMM34, TSPO2, SLC40A1, SLC38A10, FSD1L, GAB3,
TMEM242, SAMD14, SEC31B, KLHDC8A, EGFL7, HPD, LZTS1, NOL8, RTN4RL1, VXN, KRT75, SP7, NME7, CARD10, UBE2J2, ID4, AHSG, POP5, BAG2, POLR2I, COL26A1, CENPA, GNL3, NEURL4, KCNG2,
LOXL2, TMEM45B, TATDN3, PVRIG, TP53I13, OSMR, NARF, TMEM102, BMP1, SYN2, SLC2A7, NHLH2, MEOX2, SLC71A2, ANGPTL7, USP47, PLAG1, KRTCAP3, NR0B1, TBK1, GPR52, TBC1D10B, NOVA1, ARHGAP11A, BMP4,
TEFM, STOML2, SDHD, BCL3, OLIG1, ZNF81, PLPP6, ZNF76, WNT2B, RFLNB, EIF1B, TMEM266, POLL, TTPAL, BCDIN3D, MCCD1, DCTN6, HNF1B, FAM110B, FANCE, FANCD2, MAGI2, IL15, TRUB1, TEX44,
XYLB, PDK4, LYPD1, PGLYRP1, POU6F1, GALNT16, CPE, AMBP, DENR, CHAD, WWC2, LMTK1, MRPL20, BAP1, SYNGR3, FCGBP, ZNF346, BSPRY, ssc-miR-92a, PTPN18, SCGB3A2, VANGL1, WIPI1, TXNDC17, RAD17,
PHTF1, LOC100153093, NFRKB, FBXO48, RAB27B, ISCA2, TCF23, PPEF2, SELENOK, EEF2KMT, DIPK2B, IFRD2, CXorf56, RPUSD1, VPS13A, AGAP1, SLITRK5, F1SF13_PIG, NUAK1, MTERF2, FAM177A1, BACE2, HEXIM2, AK8, MGAT5B,
A0A5G2QIM0_PIG, RAB23, CAMKV, OAZ2, CAMSAP2, CD93, MIR1285, CDH22, DUSP10, ERMARD, GP2, GRAP2, CECR2, C1RL, SNRNP48, CEP43, TAB1, SOCS7, LOC100513362, NMNAT2, INTS13, MAP3K21, LOC100153094, SALL2, GRHL3,
ZNF213, CD2BP2, TMEM67, GPT, PPID, GPR39, GCSAM, C5H22orf23, RIMBP2, ERCC6, NME3, RASSF6, WIPF3, AMFR, PTGES3, TLR9, ACSS2, MIR181B-2, TPRG1L, ssc-miR-28-5p, NELFA, PTPN7, SH2B1, RAP1GAP, FARP1,
CCDC126, PPP2R5B, ELAC2, CD101, TNFSF8, SFRP5, ODR4, ZNF624, MICALL2, MSANTD2, SLC1A7, NALF2, MN1, MPI, FXN, CLDN14, PPP1R3C, URB2, TRAF3IP3, ACOT6, TOR2A, NDUFA3, INTS11, RCHY1, TXNDC9,
LBP, MORN2, DDX20, TLN2, NR1D1, PRLR, GRP, TMA16, TSEN34, CNGA3, VWA2, SLC25A40, SLC20A2, YDJC, PLA2R1, KIFC1, SLC5A4, CRTAC1, ATP6V1G2, ZNF777, EVL, EIF2B3, IL22RA2, FBXO4, RGS6,
CLSPN, NDUFAF5, CCL3L1, ARHGEF25, NHS, AMER1, WAP, GDPD2, PCGF6, RCBTB1, TSSK4, MICALL1, EXOSC3, RSPH14, RRM2B, TAF13, AVPR2, SORCS2, ENPP2, P2RY6, ZNF770, NMRAL1, INHBA, TMEM198, NUCB2,
ATF5, BCL9, CGREF1, BRPF3, SFI1, GIMAP2, LIF, CUTC, TSTD1, METTL25, CACNA2D2, MIR324, INO80E, THBS2, FXYD2, GFI1B, ZNF789, SOX11, ENHO, LETM2, MTFR1, FHDC1, SIAH2, MRTO4, LOC100515166,
NEURL1B, CRLS1, NTF4, C15orf48, PRDM12, SLC26A1, CCN2, MYH7, PRDM10, CCDC24, LOC110255217, ACE, KCNJ3, FMO5, ADAM12, TRIM13, NTPCR, ILF3, CNP, SNRNP35, I3LQ36_PIG, SMAD6, MYH14, IMP3, SEC22C,
UPF2, BCAP29, ssc-miR-708-5p, NUDT19, ATG16L1, HYAL1, MARCHF8, AWAT2, KAZALD1, SNRPE, SH3PXD2A, HPS4, ZSCAN26, GLE1, LOC100523670, CCDC137, FAM174B, FXR2, SLC4A11, ULK2, VPS37B, RAPH1, CMAH, GORAB, NFXL1,
TTYH1, NR1I2, TECPR1, SH3TC2, DEPDC1B, TPRG1, CLCF1, SCNN1D, PKD1, HMGB2, CYSLTR1, PCDH9, CYB5D2, NACAD, LOC100521825, ORC1, LOC100738739, SLAIN1, POMT1, ARSB, CREB3L4, RGR, POLR3B, ZNF451, FAM221B,
SCN3A, TGM3, ZFAT, MAP6, AMELX, FANCI, ENDOV, PLA2G1B, LOC100622424, FNDC8, FRS3, JCAD, FANCG, USP5, EMID1, GJB1, UBE2G2, PLEKHO2, ARHGAP12, MRPS24, NOL10, FGD6, LRRC8C, CLYBL, NUDT18,
LOC100513863, SHPK, PTPRU, SLC60A2, MFGE8, SESN1, PAQR6, RAB11FIP5, ODF2L, KY, F1SSN1_PIG, GATAD1, GHR, DSTYK, STRIP1, SPATA18, DCX, NR4A2, TTF1, IRAK1BP1, PYGB, SLC4A1AP, AKT2, RUSC1, CYB5R4,
CABLES2, TMEM158, HES6, CD226, AGBL5, BET1, DISP2, RAD54B, STBD1, TYW3, ZNF514, CSF1, TPMT, ISG20L2, SLC25A53, FOXI1, KIF1C, LRP8, ZNF45, PFKFB1, DNM3, MIR99B, GATA5, NSMCE4A, NKIRAS1,
THAP6, MIR98, FAM20C, EFNA1, DOK5, ZNF655, NAA38, ABHD18, EPB41L4B, NARS2, PBDC1, CIAO3, C11orf53, ADHFE1, COLEC10, ESRRB, CCDC170, PXDN, SMARCE1, GREB1L, POP1, H2AC1, CA10, NDUFA1, LDLRAD2,
ARHGAP27, PAX5, NGFR, MYO16, ABL1, ANK1, NDOR1, RASSF10, GOLGA2, ADGRA3, TRMU, ATP5MK, MGME1, CACNG1, ZNF641, CES3, TRIM35, TIFA, SETDB1, TBC1D31, TOP3B, PLCD3, EYA1, STAT4, LRRC32,
MGAT3, EPHX2, GDAP1L1, TRMT9B, SVOP, HLA-DOB, KIF23, FDPS, OMA1, KNDC1, RPL17-C18orf32, WDR31, CRACR2A, WDR64, GRAMD1B, NUDT14, GMPS, ADGRA2, TEAD3, CAMK1, CDCP1, TRIM3, RMND1, TFF3, RIMKLA,
FIGLA, TUFM, PTCD2, NPM3, RAB11FIP4, IL17RD, SEPHS1, ADAM22, VWA1, SAXO6, SARNP, PYCR2, SBSN, SOX9, DHX8, FA2H, CLDN18, SLC45A1, CXCR3, TRIM59, RAPGEF4, CERT1, PLS1, LRRTM3, WRAP53,
TESC, MED25, BLVRB, CLEC19A, DGKE, NEIL1, CHODL, ATG2A, CSF3, NGB, DNAJA4, NOP2, LRRC38, EDA, BRMS1L, TLL2, GFER, FHAD1, ZNF174, CSMD1, BCAR3, USF2, F1RYH2_PIG, MORN4, TYW5,
SFT2D3, KLHDC7A, FOXJ1, ZNF711, SFTA2, FHIP1B, GPX2, KCTD7, DHRS4, FAT3, RMDN3, LY6H, A0A5G2QE41_PIG, NDUFA5, NPLOC4, TNFRSF12A, REXO1, SPINK4, FOXB1, SIRT5, ZFP1, DECR2, RASL10A, SLC16A13, ZNF646,
NTRK2, ALKBH2, TESPA1, TMEM40, COL13A1, GALE, HOXB2, INO80C, CDPF1, PYM1, DPF3, ssc-miR-365-3p, WWTR1, CADM3, PDE1C, ATG16L2, MRPS27, DBH, SKAP1, CCR5, INKA2, SYPL2, ZBTB3, RRP8, AK1,
ABCB6, ADAT1, ARHGEF39, SRSF12, NRIP2, CDK2AP1, LRFN3, PKIA, OPRK1, ZWILCH, CYREN, SUMF1, FUT2, SCN5A, HAUS7, PCNP, HIRIP3, KCNJ11, ZCCHC4, NOAZFP, SMYD1, TRIM44, OR6V1, EPHA8, BCS1L,
TMEM86A, FLT3, KIAA0040, MINDY4, HSF2, ARHGEF26, ODAD4, MYH1, HAND1, UBE2QL1, PRXL2C, AURKB, IGFBP2, PLA1A, LIN7B, LOC100515554, RAB11FIP3, CEP290, PLEKHA4, NAGLU, HNF1A, RAB19, FRMPD4, RUNX2, GPAT3,
RASL11B, TTC14, SCRT1, FAM149B1, ANKZF1, NKX6-1, THAP4, ZNF687, SNX25, CTRL, PTCH1, NEFH, LEMD2, MDFI, JAML, HBM, TEDC2, BARD1, ZNF283, RAD18, ACYP1, VDAC1, BEST1, GAREM2, TRMT2B,
VTI1B, NUFIP1, MLKL, ENDOD1, GRAMD2B, EFNB2, YBX2, PIGX, DIPK2A, TMEM101, BBS12, PADI4, VENTX, ZMYND10, CAMKK1, CEP41, HSD17B1, AKAP5, EDAR, PFDN5, GNG14, HYAL2, PAPSS2, DYM, CSF2,
SPNS3, SLC45A2, HTT, EFS, FIG4, ANKRD6, WDR35, SEC22A, PACSIN1, THSD4, C9orf131, TTC5, BRAT1, KIRREL3, PHF10, MYPOP, ZSWIM8, ARHGAP23, PIBF1, PRKCZ, C4BPA, FAM193A, KIF27, RPRML, STRA8,
FLYWCH1, MED18, NFATC2IP, GRIK5, EMP2, UNG, WBP2, CORO1A, ANKRD46, PIP4K2B, PMS2, FAIM2, LY96, SLC24A2, HOXB3, TXNRD2, RUVBL2, SENP2, POLDIP2, SLC26A2, BLMH, TNK2, SNAP91, TYRO3, SMAD3,
ZNF582, GZMA, TTBK2, MSC, IYD, RPAP1, TPT1, DMRTB1, RNF6, TMEM117, SPRYD3, AHSA2, HYAL3, TDP2, PAK6, METTL21A, ZNF184, ZFPM2, FGF8, MAP3K12, CLIP4, KIF3B, ERP27, TMEM145, URGCP,
FAXDC2, SNX18, SFXN2, SSU72, NUDT2, CHIC1, C6H19orf33, SPO11, TCEAL1, CEP131, ISOC2, STX1A, TJP1, ASCL4, E2F1, CDK11, PEX3, PPP1R35, STS-2, POLR1C, ART1, CWC15, SLC5A6, PCED1A, USP35,
ZNF34, GALP, IZUMO1, PIAS3, HOXC13, SCRN2, FBXO25, TCEANC2, BOD1, SESN2, NTRK3, PSD, TTC4, LOC100155138, MRPL24, NGDN, SDSL, L2HGDH, SLC7A1, TOMM40L, CCDC9, AACS, HAO2, ABCC9, MCU,
UCK1, PIGH, HMX3, MAB21L4, MIR107, FNTB, BLOC1S5, JAG2, SMIM19, SGF29, VANGL2, AQP3, SHE, GDF11, MESP1, ATG14, SIPA1L1, TGFB2, LOC100152206, PRF1, BPHL, LOC100521877, ST6GALNAC4, MLN, DMPK,
PIK3R4, SELENOM, DHRS1, PSMD4, RHEX, CASP6, TAS1R1, A0A5G2R0J5_PIG, WNT7A, RBM15B, KLHL14, LOC100519473, SKA1, SOWAHD, BACH2, QRSL1, PTCD3, GSTA4, A0A5G2RGZ8_PIG, PRDM6, TMCC2, FTSJ3, MRM1, KDM6B, LRATD2,
SLC2A4, KIF4A, HSPB9, STARD10, FBLN2, DOK7, A0A5G2R6Z1_PIG, ZNF467, MPHOSPH8, POLR2J, JAG1, MAP4K3, DDAH1, SORBS3, C17orf80, IHH, ZBTB48, EDNRB, LYPLAL1, ZNF524, A0A286ZHX0_PIG, I3LA07_PIG, ITFG2, RRP12, HEYL,
VSTM2A, CCDC12, SCML4, DKK2, USP21, AMIGO1, SLC27A3, CIDEA, IRF2BP1, ACTR6, POU6F2, TUBGCP5, ACE2, SPRYD4, MCRIP2, CCDC136, CLDN1, PKMYT1, ADAM11, NCAPH, LRRC4, FHOD3, NPHP3, SBK1, PROX2,
A0A5G2QG23_PIG, SCNN1A, KMT2B, UBE2C, BATF3, FAM3B, ZDHHC23, TBCE, DNAJC27, PSEN2, PSMD9, LTBP2, KRT18, SPTB, DHX38, F1RXJ3_PIG, NMT2, WRNIP1, TRDN, ADGRB2, PHYKPL, DSCAM, CD59, CHST13, SKA3,
CLDN4, ZFHX2, EARS2, SUGP2, MRM3, ALG12, EED, CNIH3, NOXA1, ACTA2, SCYL3, ZNF202, VGLL3, RPL22L1, FUT1, GPATCH4, VSX2, PCDH1, MTX1, PPARGC1B, GCKR, TCP11L2, TMEM183A, CCDC74B, ATXN7L2,
C17H20orf96, LTBP1, DDX51, CISD3, IPO4, ZCRB1, MAGED1, TUBB1, ARMC8, GYS2, TNS2, CEP89, LOC100620532, GLI4, ARHGEF15, NUP107, GPR153, RAB4B, UBOX5, C15orf39, BTBD8, SH2D3C, TPM1, TRMT1L, PARS2,
BUB1B, NR2F1, GFRA4, PWP2, IL12RB1, CBLN4, SH3BP5, RPS23, TCF21, POP4, RRN3, ADAMTS20, MAML3, BTBD19, MC3R, BAK1, CLCN1, LRRC73, FKBP10, NOP9, ACAP1, TMEM139, ANO9, SLC35E2, EFR3B,
CDT1, RBM4B, ACBD6, SLC13A4, BCL10, CFAP58, PTH2, FOXE3, BLM, LMO3, TMEM51, CDK1, LSM11, IL1R1, ACAD10, GPC1, CYP2W1, PDRG1, HOXA13, GMPR, SHISA2, COMTD1, BCL7B, IKBIP, ssc-miR-155-3p,
PRDM15, ANKS6, SMYD5, CDC123, C12orf49, IQCC, PCDH15, LOC100513259, CHN2, CENPF, LRP11, CD248, ST3GAL5, CRELD2, CCDC14, PM20D1, KRT72, C8G, PALMD, PGLYRP2, KCND2, PRKN, CRISPLD2, CDR2L, GBP2,
A0A5G2QZE0_PIG, TBX19, COX7A1, PRXL2B, PCED1B, TUBA8, KCTD11, MVK, VSTM4, ALDH1L1, BDKRB2, C8orf34, LOC100737912, LOC100525318, RAB4A, CASZ1, RCC1L, NSRP1, RCAN1, PGAP3, TERF2IP, ERCC4, C14H22orf15, NECTIN2, RPL26L1,
RARG, PLPP2, C2orf66, PIK3R6, PGAM5, PTPA, TCAF1, SYNRG, CDIP1, DDX31, LRP12, TAF1D, PECAM1, TMEM151B, TACC3, PCDH19, WFIKKN2, TRPC1, CDH6, KCNK17, GUCY2D, SPICE1, PRSS16, TBX3, SCARA5,
SDF2L1, ADAMTS9, I3LAX9_PIG, MRPL22, SLC19A1, SRM, PHGDH, SLC13A3, RDH14, PLXDC1, CC2D2B, LAMC3, IL21R, GEN1, MIGA2, PLAAT3, ALG13, COL4A4, PLA2G2D, LGALS4, GRAP, PPP2R2C, IFT122, KIAA1143, RANBP6,
C14H8orf74, F1S975_PIG, PRKD2, PDSS1, ITGAE, SLC39A4, HPSE2, IGSF1, ERCC6L2, DNAJB3, DIAPH1, SNRPF, ZNG1, ANXA8, ELMOD3, ssc-miR-19b, F1S9H7_PIG, DOCK5, PRELP, PLAC8, RTRAF, USP36, TENT4A, SPRED2, LARS2,
DSPP, LIG1, RUSC2, PPP1R26, CHRNB1, SRD5A1, IL12A, GSPT2, AGAP3, PDCD2L, SLC10A2, MOCS3, ANGEL2, CTRB2, BHLHA9, APLF, ZAN, PTGER3, SMUG1, A0A5G2QDW9_PIG, FAM181B, ABRAXAS1, CCL1, CELSR3, MIRLET7A-1,
F1SUX2_PIG, LINS1, PRKDC, KIF18B, CDCA7, CNST, RTTN, C2orf73, ATP5MG, HIBCH, CHMP6, BTBD17, PACC1, RTP1, PRMT7, GPALPP1, HHIPL1, SORCS3, SEC13, TUSC3, SH3RF1, ASPM, JAM3, ATAD3A, NIP7,
WNK2, AZIN2, EFCAB7, NEK8, GDF2, HECTD4, CCNE2, GCC1, OCSTAMP, CCDC22, HAVCR1, TRMO, MIR146B, NUF2, LHFPL1, C12orf66, SLX4, SIRT1, CD38, COX18, TNC, SPATA20, CCDC121, MCPH1, ABCG8,
INPP5J, BCAS4, OSGEPL1, C18orf54, TRIM15, RNASEH1, THBD, GRK4, CACNB2, ZNF697, SLC30A4, LSAMP, RGS12, TSPAN11, BHLHA15, CPXM2, TRIM4, HDGFL1, RAD51AP1, CST7, TXNRD3, CHFR, PRSS36, CCDC120, MIR187,
VMO1, CEP97, CPOX, LOC100518622, PCGF2, WDR36, STYXL1, ZNF205, ATP6V1B1, KCTD20, SHPRH, EEF1E1, UPK2, ZNF792, BCL11A, CFAP70, DIS3, C2orf72, TICAM2, ESRP1, NRDE2, STEAP4, RNF214, ZMAT5, SIM1,
SLC35F3, SH3D19, FANCB, UNKL, LOC100524737, CATSPER2, DGUOK, RWDD1, SH3BGRL2, ZFYVE27, LOC100525346, ZNF507, GAB1, RRS1, LAMA4, APOA1, TREX2, ARID3B, MEGF8, PNPT1, CES1, ZNF662, PLEKHG3, NLRX1, CPT2,
KIFC3, CARS2, CHST7, HMCES, ADPRM, OGG1, ANKRD13B, NOC4L, CA9, HINT3, NRIP3, MSI2, VPS16, SCN8A, LINGO1, SMO, MAP2K5, GRWD1, P2RX4, PLIN4, P3H3, LAMC1, SASS6, A1BG, LOC100522130,
LOC110259001, RRP9, ZNF395, EFCAB11, GARIN5A, GPATCH1, TCF15, DDX23, MRPS30, TRAF4, NCAPH2, SHARPIN, ZNF276, AHCYL2, ADPRH, ZC3H3, CELA2, FAM117B, ZIC3, ATOH8, HOXB5, CHRDL2, LCN6, SLC18A1, LOC100153366,
GSTZ1, PDIA2, LOC100737113, RPA2, PDGFD, PKNOX2, HYPK, MIR106A, PLCD4, TBC1D8, SNRPC, ACAD11, TKTL2, CRNN, ZNF428, DLGAP2, SLC3A1, PDK2, EMILIN3, PKD2L1, ABCC10, LGI3, ZSCAN29, GANC, TTLL3,
FAM43A, CYSRT1, TCHHL1, KCNG1, FBLL1, NTNG1, FASTK, JADE3, PRRC2B, SLC7A8, SLC22A3, DIP2C, IGF2BP2, WDR19, DHX36, ZW10, ZNF518A, SOHLH1, SYNC, LAX1, TRAIP, HDAC10, LCN15, SYT9, NEIL3,
FOXF2, SCCPDH, HOXB6, THAP7, ADAT2, MTA3, HAUS5, DLEU7, TRIM65, ASB8, KRT25, STK33, FNDC4, SSTR1, DAPL1, CRIM1, FAABTP, SGCA, GPR176, SLC46A3, ZNF250, RFC5, SPACA4, TMTC4, UTP15,
JPH2, WDR3, C7orf50, SLC32A1, GPAM, BIVM, PDYN, OXNAD1, TRIM21, THNSL1, PCID2, ZNF438, NPAS3, ATP8B2, COASY, LRRN2, PIK3C2B, GPR173, PWWP3B, PIDD1, DLGAP5, FAM217B, MEOX1, MYH7B, DAB2IP,
BCAS1, ADORA1, THAP1, FDXR, TMEM52, FGF23, TOMM20L, SATB1, CACYBP, AP1S1, PTOV1, HCRT, TBX15, HSD11B1, BZW2, COL5A2, MSMB, PPL, ENGASE, CDA, UBE2L6, LCMT2, TMEM120B, NANS, TMEM126B,
DCLRE1C, HSD3B1, TPK1, HMOX2, NEURL1, ZC3H4, TOE1, FZD7, PDE10A, GRHPR, SLC35A1, CNR2, GPC6, C19orf12, MAP2, VIPR2, CFAP96, RPAP3, PELI2, DHODH, TRMT10B, SUGCT, SGSM1, SCLT1, AMT,
HEATR6, CHEK1, ACTRT2, IL18BP, SNPH, GALNT9, LOC110255326, GFRA1, ZNF287, ZCCHC8, AKT3, ABCA7, METTL24, PAAF1, EME1, ELAC1, PRSS22, ITPR3, CDK2, SLC44A1, PKP1, NTMT1, KCP, LOC100153925, INSYN2A,
MYT1L, RASA3, GEMIN5, GRK7, PODXL, RAF1, ZKSCAN5, TASOR2, SERPINA3-2, PHF14, VILL, PRR19, PARVB, PEBP4, POLR1F, USP2, GNB1L, KCNJ14, ZNF365, CNOT6, GINS2, CADM1, PIGF, KIF24, IL7,
ZBTB10, DSN1, NCS1, CRACDL, SLC2A11, ZC2HC1A, ARHGAP29, RAPGEF5, CDC20, SH2D7, RCCD1, MEGF11, ITGA2B, I3L9Z6_PIG, FMN2, E4F1, IFT54, SOX21, SARS2, F1S6S2_PIG, ADAMTS19, RNF113A, MRPL30, CCAR2, MIR21

Identifier: BTO:0000802
Parent terms: is a macrophage
